Organism: Bos taurus
Source: Gene Ontology annotations
Aspect: cellular component
Evidence codes: IBA biological aspect of ancestor; IEA electronic annotation; ISS sequence or structural similarity

Genes annotated directly (2):
- PSMA6 (proteasome 20S subunit alpha 6): located in, IEA; ISS
- ZFP36 (ZFP36 ring finger protein): located in, IEA; ISS

Genes annotated directly: located in, IEA (37):
BTBD1, RC3H2, YTHDF1, TRIM21, NANOS2, PAN3, FAM184A, PATL2, CSDE1, PSMC3, LIN28A, SHFL, AGO4, BTBD2, AGO1, PUM1, EIF4E2, AGO2, A0A3Q1MRS1, LOC132343974, GARRE1, IGF2BP1, IGF2BP2, YTHDF3, AGO3,
YBX1, HAX1, DCP2, RC3H1, ZC3H12D, PTBP1, APOBEC3Z1, NOCT, PAN2, IGF2BP3, NBDY, MEX3A

Genes annotated directly: is active in, IBA (10):
AICDA APOBEC3H DCP1B DCPS LOC107132243 LSM3 LSM4 SAMD4B TNRC6B WTIP

Genes annotated directly: located in, ISS; IEA (4):
- EIF4E (eukaryotic translation initiation factor 4E)
- MOV10 (Mov10 RNA helicase)
- YTHDF2 (YTH N6-methyladenosine RNA binding protein F2)
- ZC3H12A (zinc finger CCCH-type containing 12A)

Genes annotated directly: is active in, IBA | located in, ISS; IEA (5):
CNOT7, CNOT9, TRIM71, PNRC2, LSM14A

Genes annotated directly: is active in, IBA | located in, IEA (12):
- AJUBA (ajuba LIM protein)
- CNOT1 (CCR4-NOT transcription complex subunit 1)
- CNOT3 (CCR4-NOT transcription complex subunit 3)
- DCP1A (decapping mRNA 1A)
- DDX6 (DEAD-box helicase 6)
- DIS3L2 (DIS3 like 3'-5' exoribonuclease 2)
- EDC3 (enhancer of mRNA decapping 3)
- EDC4 (enhancer of mRNA decapping 4)
- LIMD1 (LIM domain containing 1)
- LSM1 (LSM1 homolog, mRNA degradation associated)
- PATL1 (PAT1 homolog 1, processing body mRNA decay factor)
- TNRC6A (trinucleotide repeat containing adaptor 6A)

Genes annotated directly: located in, ISS (4):
- CAPRIN1 (cell cycle associated protein 1)
- PSMA4 (proteasome 20S subunit alpha 4)
- PSMA2 (proteasome 20S subunit alpha 2)
- PSMC2 (proteasome 26S subunit, ATPase 2)

GO term: P-body
A focus in the cytoplasm where mRNAs may become inactivated by decapping or some other mechanism. Protein and RNA localized to these foci are involved in mRNA degradation, nonsense-mediated mRNA decay (NMD), translational repression, and RNA-mediated gene silencing.
Identifier: GO:0000932
Synonyms: cytoplasmic mRNA processing body; P body
Parent terms: is a cytoplasmic ribonucleoprotein granule
